GO term: positive regulation of chemokine (C-X-C motif) ligand 1 production
Species: Gallus gallus
Database: Gene Ontology annotations
Description: Any process that activates or increases the frequency, rate or extent of chemokine (C-X-C motif) ligand 1 production.
Identifier: GO:2000340
Synonyms: positive regulation of CXCL1 production; positive regulation of KC production; positive regulation of keratinocyte derived chemokine production; positive regulation of SCYB1 production
Parent terms: is a positive regulation of chemokine production; is a regulation of chemokine (C-X-C motif) ligand 1 production
Regulates: positively regulates chemokine (C-X-C motif) ligand 1 production
Aspect: biological process
Evidence codes: IEA electronic annotation

Genes annotated directly (2):
- IL17RA (interleukin 17 receptor A): involved in, IEA
- TRPV4 (transient receptor potential cation channel subfamily V member 4): involved in, IEA
